Disease: Abnormal subcutaneous fat tissue distribution
Species: Homo sapiens
Database: DisGeNET, all sources
UMLS: C1859347
Class: Finding

Score 0.1 to 0.3 (9):
AKT1, ATP6V1A, ATP6V1E1, PMM2, PTEN, TGFB1, ATP6V0A2, UBA5, NPHP3-ACAD11
